# SUMO activating enzyme activity

Organism: Caenorhabditis elegans
Source: Gene Ontology annotations
Aspect: molecular function
Evidence codes: IBA biological aspect of ancestor; IDA direct assay; IEA electronic annotation

Catalysis of the activation of the proteolytically processed small ubiquitin-related modifier SUMO, through the formation of an ATP-dependent high-energy thiolester bond.

Genes annotated directly (2):
- aos-1 (SUMO-activating enzyme subunit aos-1): contributes to, IDA PMID:15107848
- uba-2 (SUMO-activating enzyme subunit uba-2): enables, IDA PMID:15107848; IEA; IBA

Identifier: GO:0019948
Synonyms: SMT3 activating enzyme; SUMO E1 activator enzyme
Parent terms: is a ubiquitin-like modifier activating enzyme activity
